Organism: Homo sapiens
Source: Alliance of Genome Resources disease annotations
Evidence codes: IAGP association of genotype and phenotype; IEA electronic annotation

Associated genes (16):
- MYH15 (myosin heavy chain 15): implicated via orthology, IEA based on Mhc (Dme)
- MYBPC3 (myosin binding protein C3): implicated, IAGP PMID:12110947; IAGP PMID:9048664; IAGP PMID:16004897; 1 more
- TPM1 (tropomyosin 1): implicated, IAGP PMID:15000344
- MYH13 (myosin heavy chain 13): implicated via orthology, IEA based on Mhc (Dme)
- MYH1 (myosin heavy chain 1): implicated via orthology, IEA based on Mhc (Dme)
- TNNT2 (troponin T2, cardiac type): implicated, IAGP PMID:7898523
- MYH7 (myosin heavy chain 7): implicated via orthology, IEA based on Mhc (Dme)
- MYH4 (myosin heavy chain 4): implicated via orthology, IEA based on Mhc (Dme)
- MYH2 (myosin heavy chain 2): implicated via orthology, IEA based on Mhc (Dme)
- MYH7B (myosin heavy chain 7B): implicated via orthology, IEA based on Mhc (Dme)
- MYH8 (myosin heavy chain 8): implicated via orthology, IEA based on Mhc (Dme)
- MYL9 (myosin light chain 9): implicated, IAGP PMID:16076902
- CALM3 (calmodulin 3): implicated, IAGP PMID:19429631
- MYH6 (myosin heavy chain 6): implicated via orthology, IEA based on Mhc (Dme)
- MYH3 (myosin heavy chain 3): implicated via orthology, IEA based on Mhc (Dme)
- MYL2 (myosin light chain 2): implicated, IAGP PMID:11748309; IAGP PMID:9535554

Associated genes: implicated, IAGP (4):
- CORIN (corin, serine peptidase)
- FHOD3 (formin homology 2 domain containing 3)
- KLHL24 (kelch like family member 24)
- TRIM63 (tripartite motif containing 63)

Further genes annotated to more specific terms (23):
MYL3, PRKAG2, NEXN, CSRP3, ACTG1, JPH2, TNNC1, ALPK3, ACTB, MYL7, TTN, MYL5, TCAP, FLNC, TNNI3, MYL11, CAV3, PLN, ACTC1, VCL, MYO6, MYOZ2, MYL10

Disease: familial hypertrophic cardiomyopathy
A hypertrophic cardiomyopathy that is characterized by thickening of the heart muscle and has material basis in autosomal dominant inheritance of one or more gene mutations.
Identifier: DOID:0080326
Synonyms: familial asymmetric septal hypertrophy; familial hypertrophic cardiomyopathies; familial ventricular hypertrophy; hereditary ventricular hypertrophies; hereditary ventricular hypertrophy; obstructive asymmetric septal hypertrophy
Parent terms: is a hypertrophic cardiomyopathy; is a genetic disease
Child terms with annotated genes: hypertrophic cardiomyopathy 27 (1); hypertrophic cardiomyopathy 1 (3); hypertrophic cardiomyopathy 2 (1); hypertrophic cardiomyopathy 3 (1); hypertrophic cardiomyopathy 4 (1); hypertrophic cardiomyopathy 6 (1); hypertrophic cardiomyopathy 7 (1); hypertrophic cardiomyopathy 8 (1); hypertrophic cardiomyopathy 9 (1); hypertrophic cardiomyopathy 10 (5); hypertrophic cardiomyopathy 11 (3); hypertrophic cardiomyopathy 12 (1); hypertrophic cardiomyopathy 13 (1); hypertrophic cardiomyopathy 14 (1); hypertrophic cardiomyopathy 15 (1); hypertrophic cardiomyopathy 16 (1); hypertrophic cardiomyopathy 17 (1); hypertrophic cardiomyopathy 18 (1); hypertrophic cardiomyopathy 20 (1); hypertrophic cardiomyopathy 26 (1); hypertrophic cardiomyopathy 25 (1); autosomal dominant nonsyndromic deafness 22 (1)
